Organism: Homo sapiens
Source: SMPDB, Enrichment Map gene sets

Genes (8):
AGTR1, CYP11A1, CYP11B2, CYP21A2, GNAQ, GNB1, GNG2, HSD3B1

Pathway: Aldosterone from Steroidogenesis
Identifier: SMP0121126
